Organism: Rattus norvegicus
Source: miEAA, GO Annotations indirect mature

microRNAs (1):
- rno-miR-29a-3p

microRNA set: negative regulation of cortisol biosynthetic process (GO:2000065)
